protein targeting to vacuole
Aspergillus nidulans FGSC A4, Gene Ontology annotations

The process of directing proteins towards the vacuole, usually using signals contained within the protein.

Identifier: GO:0006623
Synonyms: protein vacuolar targeting; protein-vacuolar targeting; protein-vacuole targeting; vacuolar protein sorting
Parent terms: is a protein targeting; is a intracellular protein transport; is a vacuolar transport; is a protein localization to vacuole; is a establishment of protein localization to vacuole
Child terms with annotated genes: protein targeting to vacuole involved in autophagy (1); cytoplasm to vacuole targeting by the NVT pathway (2)
Aspect: biological process
Evidence codes: IBA biological aspect of ancestor; IEA electronic annotation; IMP mutant phenotype

Genes annotated directly (2):
- ANIA_03842 (Rab family GTPase rabB): acts upstream of or within, IMP PMID:20534811
- mon1: involved in, IBA; IEA

Genes annotated directly: involved in, IBA (8):
ANIA_00576, ANIA_01293, ANIA_03643, ANIA_04915, ANIA_08291, mvp1, vps10, vps27

Genes annotated directly: involved in, IEA (5):
ANIA_00244, ANIA_05912, ANIA_07106, ANIA_06531, ANIA_04876

Further genes annotated to more specific terms (3):
- AN5812
- ANIA_03003 (putative endosome-associated ubiquitin isopeptidase (AmsH))
- ANIA_10407 (ZZ type zinc finger domain protein)
